Organism: Xenopus tropicalis
Source: Xenbase phenotype annotations

Genes whose perturbation gives this phenotype (3):
- ldb1 (LIM domain binding 1): mRNA injection PMID:25005894
- lhx1 (LIM homeobox 1): mRNA injection PMID:25005894
- ssbp3 (single stranded DNA binding protein 3): mRNA injection PMID:25005894

Phenotype: duplicated main body axis
Any abnormal duplication of the main body axis.
Identifier: XPO:0141924
Synonyms: abnormal duplication of main body axis; abnormally duplicated main body axis
